negative regulation of cell proliferation (GO:0008285)
Drosophila melanogaster, FlyEnrichr library GO Biological Process 2018

Set type: genes annotated to a Gene Ontology biological process

Genes (56):
- wts (warts)
- shn (schnurri)
- wdp (windpipe)
- gig (gigas)
- Uvrag (UV-resistance associated gene)
- Dronc (Death regulator Nedd2-like caspase)
- kibra (kibra)
- Tsc1 (Tsc1)
- l(2)gl (lethal (2) giant larvae)
- heix (heixuedian)
- Lam (Lamin)
- Axud1 (AXIN1 up-regulated 1)
- Snr1 (Snf5-related 1)
- ex (expanded)
- pxb (pxb)
- Utx (Utx histone demethylase)
- mfas (midline fasciclin)
- ft (fat)
- Vps25 (Vacuolar protein sorting 25)
- slmb (supernumerary limbs)
- l(3)mbt (lethal (3) malignant brain tumor)
- Pkc98E (Protein C kinase 98E)
- brat (brain tumor)
- Rab5 (Rab5)
- CSN5 (COP9 signalosome subunit 5)
- hfp (half pint)
- key (kenny)
- CG10764 (uncharacterized protein)
- Sox15 (Sox box protein 15)
- hpo (hippo)
- Pez (Pez)
- Mer (Merlin)
- Mnn1 (Menin 1)
- Nos (Nitric oxide synthase)
- Syx7 (Syntaxin 7)
- CG33172 (uncharacterized protein)
- Xrp1 (Xrp1)
- sds22 (sds22)
- Cul5 (Cullin 5)
- Hsp83 (Heat shock protein 83)
- foxo (forkhead box, sub-group O)
- Mmp2 (Matrix metalloproteinase 2)
- pros (prospero)
- Rel (Relish)
- Pten (Phosphatase and tensin homolog)
- lwr (lesswright)
- sav (salvador)
- Csk (C-terminal Src kinase)
- ham (hamlet)
- dpp (decapentaplegic)
- scrib (scribble)
- dom (domino)
- dlg1 (discs large 1)
- ago (archipelago)
- CG13284 (uncharacterized protein)
- Ptp61F (Protein tyrosine phosphatase 61F)
